microRNA set: positive regulation of type B pancreatic cell apoptotic process (GO:2000676)
Species: Homo sapiens
Database: miEAA, GO Annotations indirect mature

microRNAs (22):
- hsa-miR-451a
- hsa-miR-26a-5p
- hsa-miR-155-5p
- hsa-miR-142-3p
- hsa-miR-149-5p
- hsa-miR-146a-5p
- hsa-let-7a-5p
- hsa-let-7f-5p
- hsa-miR-125a-3p
- hsa-miR-106a-5p
- hsa-miR-146b-5p
- hsa-miR-124-3p
- hsa-miR-9-5p
- hsa-let-7c-5p
- hsa-miR-365a-3p
- hsa-miR-107
- hsa-miR-203a-3p
- hsa-miR-136-5p
- hsa-miR-1-3p
- hsa-miR-98-5p
- hsa-miR-223-3p
- hsa-miR-335-5p
